# secretory granule membrane

Organism: Gallus gallus
Source: Gene Ontology annotations
Aspect: cellular component
Evidence codes: IBA biological aspect of ancestor; IEA electronic annotation; ISS sequence or structural similarity

The lipid bilayer surrounding a secretory granule.

Genes annotated directly (4):
- DBH (dopamine beta-hydroxylase): is active in, IBA | located in, IEA
- ICA1 (islet cell autoantigen 1): is active in, IBA | located in, IEA
- SLC30A5 (solute carrier family 30 member 5): located in, IEA; ISS
- SLC30A8 (solute carrier family 30 member 8): is active in, IEA | located in, IEA

Genes annotated directly: is active in, IBA (5):
- ITPR2 (inositol 1,4,5-trisphosphate receptor type 2)
- ITPR1 (inositol 1,4,5-trisphosphate receptor type 1)
- SCG3 (secretogranin III)
- ITPR3 (inositol 1,4,5-trisphosphate receptor type 3)
- MOXD1 (monooxygenase DBH like 1)

Genes annotated directly: located in, IEA (7):
TMEM184A A0A8V0Y4I2 CPE TMED10 RAB26 CA4 TCIRG1

Further genes annotated to more specific terms (30):
ABCA3, ADAM8, ANXA4, ANXA7, ATP8A1, ATP8B3, BSG, CAV1, CAV2, CFAP65, CYB561, DNAJC5, HYAL3, LAMP2, OPNP, PNLIPRP1, SLC17A9, SLC2A14, SLC30A2, SPACA1, SYT1, SYT2, SYT4, TEKT3, TRIP11,
USP8, VAMP1, VPS13B, VPS13C, ZPBP1

Identifier: GO:0030667
Parent terms: is a cytoplasmic vesicle membrane; is a bounding membrane of organelle; part of secretory granule
Child terms with annotated genes: acrosomal membrane (13); platelet dense granule membrane (2); dense core granule membrane (3); specific granule membrane (1); chromaffin granule membrane (8); zymogen granule membrane (5); tertiary granule membrane (1); lamellar body membrane (2)
